Organism: Homo sapiens
Source: ChEA3 tissue library, skin
Content: genes co-expressed with the factor in samples of this tissue

Co-expressed genes (300):
CRIP3, RIMS4, USP44, BNIP3P9, LIN28A, PHC1, VRTN, N4BP3, TRIM71, SEPHS1, YBX2, PHC1P1, UNC5D, SYT6, SNRPN, NR6A1, ZDHHC19, GABRA5, ANKRD24, ZIC5, NMRK2, SALL4, GRID2, TRIM28, LIN28B,
NIPSNAP1, RP11-554D14.2, CECR2, RCOR2, OTX2, BEND4, CAMKV, PDZD4, OGDHL, CRIPTO, FAM131B, RP5-1155K23.4, PROKR1, CBS, RAB17, RP1-302G2.5, CNMD, CCDC92B, ZIC2, MSX2P1, KIF1A, L1TD1, CBX2, CENPVL1, RP11-141O19.1,
ZIC3, SLC7A3, CHST4, JPH3, LRFN2, KLHDC7A, CRYGEP, ZSCAN10, MSH2, TUNAR, ADD2, DNMT3B, TKT, C16orf96, ENTREP2, KLKB1, GALNT17, SALL2, TAFA4, PODXL, ACVR2B, PDE9A, CHST8, KCNG3, PRSS50,
PRSS44P, KDM1A, DPYSL3, ZFP42, JPH4, ARID3B, KIRREL2, SYT3, ALPL, LPCAT1, ADCY5, MAPK8IP1, GAL3ST3, LAPTM4B, C13orf42, SCN4A, C19orf84, CACNA1I, ANKRD18CP, FGFR4, GABRB3, FZD5, LL0XNC01-16G2.1, SLC2A3, ZDHHC22,
KIF5C, SCAMP5, FAM169A, ENHO, HTR7, PHF21B, TSPAN33, AASS, RASL11B, CTD-2561J22.2, VWDE, NLN, UCMA, UGP2, TCF3, POLR3G, JARID2, FAM163B, ZMYM3, EHMT2, CARHSP1, PGAM1, PELP1, LHFPL4, RAB15,
NKAIN1, NACC1, TMEM132B, KLHDC3, IGF2BP1, ANOS1, TEAD2, GLDC, NLGN4X, PRSS46P, CACNG5, CLDN6, CARM1, SINHCAF, PRMT1, TET1, MFSD6L, ITM2C, MCRIP2P1, GRAMD1A, SPINDOC, MAGEL2, RAC3, IGSF21, CD24,
NUDT10, PABPC1L2B, DPEP3, APELA, PIM2, RP11-240B13.2, EPHA1, H2BC9, VASH2, TERF1, LLGL1, COL26A1, GFPT2, MSANTD3-TMEFF1, DGKK, SYT1, NNAT, CALB1, SYT4, LY6L, IGFBP2, RP11-114H24.2, GRPR, KLHL23, GPR19,
SYNDIG1L, GTPBP1, ITLN2, PRM1, UNC13A, RBM38, MYCLP1, RP5-1187M17.10, PALM3, MTA1, SEMA6A, TCF15, CAD, SND1, GRIK5, TMEM178B, AMBP, ALPK3, GPR20, EPHA8, JADE1, PROKR2, LRRC3B, TUBB2B, LCK,
TNNI3, BRSK1, NECTIN2, PRDM14, FRAS1, AC124312.1, CELSR3, MMP15, HMGA1, DBN1, ARVCF, RCC2, SLC39A1, EEF2, SNRPA, DAG1, KCNK5, CNTNAP2, PRSS42P, GDF3, TMEFF1, PRKCG, RP11-255A11.4, IGF2BP3, PNMA3,
H2BC10, SLC6A6, PLA2G3, FAM220CP, LARGE2, RIMS3, FIMP1, ADGRL1, SUPT20HL2, H1-5, GH2, RP11-420K14.3, PTPRS, ACLY, LOC102724560, IGLON5, GPC4, PTPN5, PROM1, KDR, STRBP, MFGE8, H2BC14, DPPA4, ZNF496,
ZNF732, SMPDL3B, ZNF423, H4C6, PARD6A, SLC16A1, STRN4, TEK, ERBB2, SLC45A3, KCNH2, BUB1B, PSIP1, PIPOX, MPP2, LARP7, CHST13, LRRN1, H2BC17, CYP2S1, OLFM1, RNF2P1, TCN2, KIF26A, RAB20,
AIF1L, PURG, GHRHR, CTB-50L17.10, TACR3, H4C9, HNRNPL, MAD2L2, DDB1, ARHGAP19, NAP1L3, DLG4, SMARCD1, DAZAP1, DCAF15, TBX22, OAZ2, RBPMS2, USP5, ADCYAP1R1, AKAP8L, PRKCQ, ADCY8, ADRA2B, PFAS

Transcription factor: SNAI3 (snail family transcriptional repressor 3)
